positive regulation of cytokinesis
Danio rerio, Gene Ontology annotations

Any process that activates or increases the frequency, rate or extent of the division of the cytoplasm of a cell, and its separation into two daughter cells.

Identifier: GO:0032467
Synonyms: up regulation of cytokinesis; up-regulation of cytokinesis; upregulation of cytokinesis
Parent terms: is a regulation of cytokinesis; is a positive regulation of cell division; is a positive regulation of cell cycle process
Regulates: positively regulates cytokinesis
Aspect: biological process
Evidence codes: IBA biological aspect of ancestor; IEA electronic annotation; ISS sequence or structural similarity

Genes annotated directly (5):
- cspp1a (centrosome and spindle pole associated protein 1a): involved in, IEA
- cspp1b (centrosome and spindle pole associated protein 1b): involved in, IEA; IBA
- cdc14b (cell division cycle 14B): involved in, IBA
- cdc14ab (cell division cycle 14Ab): involved in, IBA
- aurkb (aurora kinase B): involved in, ISS
